Organism: Mus musculus
Source: Alliance of Genome Resources disease annotations
Evidence codes: IEA electronic annotation

Associated genes (2):
- Hras (Hras proto-oncogene, GTPase): implicated via orthology, IEA based on HRAS (Hsa)
- Nras (Nras proto-oncogene, GTPase): implicated via orthology, IEA based on NRAS (Hsa)

Disease: large congenital melanocytic nevus
A skin disease characterized by the presence at birth of a pigmented skin lesion composed of melanocytes of more than 20 cm in projected adult diameter that has material basis in somatic mutation in the NRAS gene on chromosome 11p15.5.
Identifier: DOID:0111359
Synonyms: CMNS; congenital melanocytic nevus syndrome, somatic; congenital pigmented nevus; Giant congenital melanocytic nevus; GIANT CONGENITAL PIGMENTED NEVUS; giant pigmented hairy nevus
Parent terms: is a physical disorder; is a Skin Neoplasms; is a Pigmented Nevus
